Gene list: Astrocyte Cerebral Cortex Brain Non-Microglia CL:0002605
Species: Mus musculus
Database: Enrichr library Tabula Muris
Set type: marker genes of a cell type
Resource: https://tabula-muris.ds.czbiohub.org/

Genes (94):
- Gjb6 (gap junction protein, beta 6)
- Cspg5 (chondroitin sulfate proteoglycan 5)
- Fads2 (fatty acid desaturase 2)
- Slc6a11 (solute carrier family 6 (neurotransmitter transporter, GABA), member 11)
- Atp13a4 (ATPase type 13A4)
- Cxcl14 (C-X-C motif chemokine ligand 14)
- Gli3 (GLI-Kruppel family member GLI3)
- Fxyd1 (FXYD domain-containing ion transport regulator 1)
- Apoe (apolipoprotein E)
- Slc1a3 (solute carrier family 1 (glial high affinity glutamate transporter), member 3)
- Atp1a2 (ATPase, Na+/K+ transporting, alpha 2 polypeptide)
- Cbs (cystathionine beta-synthase)
- Cldn10 (claudin 10)
- Aldh1l1 (aldehyde dehydrogenase 1 family, member L1)
- Prodh (proline dehydrogenase)
- Tmem47 (transmembrane protein 47)
- Gldc (glycine decarboxylase)
- Dbx2 (developing brain homeobox 2)
- Lcat (lecithin cholesterol acyltransferase)
- Nwd1 (NACHT and WD repeat domain containing 1)
- Ntsr2 (neurotensin receptor 2)
- Fjx1 (four jointed box 1)
- Slc7a10 (solute carrier family 7 (cationic amino acid transporter, y+ system), member 10)
- Gpr37l1 (G protein-coupled receptor 37-like 1)
- Gabrb1 (gamma-aminobutyric acid type A receptor subunit beta 1)
- Sox9 (SRY (sex determining region Y)-box 9)
- Lgi4 (leucine-rich repeat LGI family, member 4)
- Ednrb (endothelin receptor type B)
- Elovl2 (ELOVL fatty acid elongase 2)
- Lix1 (limb and CNS expressed 1)
- Ppp1r3c (protein phosphatase 1, regulatory subunit 3C)
- Slc1a2 (solute carrier family 1 (glial high affinity glutamate transporter), member 2)
- Aldoc (aldolase C, fructose-bisphosphate)
- Gabrg1 (gamma-aminobutyric acid type A receptor subunit gamma 1)
- Grin2c (glutamate receptor, ionotropic, NMDA2C (epsilon 3))
- Dio2 (deiodinase, iodothyronine, type II)
- Ezr (ezrin)
- Entpd2 (ectonucleoside triphosphate diphosphohydrolase 2)
- Hapln1 (hyaluronan and proteoglycan link protein 1)
- Ncan (neurocan)
- Sfxn5 (sideroflexin 5)
- Slc39a12 (solute carrier family 39 (zinc transporter), member 12)
- Pla2g7 (phospholipase A2, group VII (platelet-activating factor acetylhydrolase, plasma))
- Slc4a4 (solute carrier family 4 (anion exchanger), member 4)
- Ntm (neurotrimin)
- Mlc1 (megalencephalic leukoencephalopathy with subcortical cysts 1 homolog (human))
- Mt3 (metallothionein 3)
- Fgfr3 (fibroblast growth factor receptor 3)
- Baalc (brain and acute leukemia, cytoplasmic)
- Aqp4 (aquaporin 4)
- Fam107a (family with sequence similarity 107, member A)
- Ntrk2 (neurotrophic tyrosine kinase, receptor, type 2)
- Phkg1 (phosphorylase kinase gamma 1)
- Lhx2 (LIM homeobox protein 2)
- Slc7a11 (solute carrier family 7 (cationic amino acid transporter, y+ system), member 11)
- Btbd17 (BTB domain containing 17)
- Gja1 (gap junction protein, alpha 1)
- Tubb2b (tubulin, beta 2B class IIB)
- Luzp2 (leucine zipper protein 2)
- Fzd2 (frizzled class receptor 2)
- Timp4 (tissue inhibitor of metalloproteinase 4)
- Slc25a18 (solute carrier family 25 (mitochondrial carrier), member 18)
- Id4 (inhibitor of DNA binding 4)
- Acsl6 (acyl-CoA synthetase long-chain family member 6)
- Tlcd1 (TLC domain containing 1)
- Clu (clusterin)
- Bmpr1b (bone morphogenetic protein receptor, type 1B)
- Acsbg1 (acyl-CoA synthetase bubblegum family member 1)
- Atp1b2 (ATPase, Na+/K+ transporting, beta 2 polypeptide)
- Chst1 (carbohydrate sulfotransferase 1)
- Slc15a2 (solute carrier family 15 (H+/peptide transporter), member 2)
- Cst3 (cystatin C)
- Nkain4 (Na+/K+ transporting ATPase interacting 4)
- Gpc5 (glypican 5)
- F3 (coagulation factor III, tissue factor)
- Ptprz1 (protein tyrosine phosphatase receptor type Z, polypeptide 1)
- Mmd2 (monocyte to macrophage differentiation-associated 2)
- Arhgef26 (Rho guanine nucleotide exchange factor 26)
- Chchd10 (coiled-coil-helix-coiled-coil-helix domain containing 10)
- Sdc4 (syndecan 4)
- Gpm6a (glycoprotein m6a)
- Scara3 (scavenger receptor class A, member 3)
- Scg3 (secretogranin III)
- Ndrg2 (N-myc downstream regulated gene 2)
- Dkk3 (dickkopf WNT signaling pathway inhibitor 3)
- Adhfe1 (alcohol dehydrogenase, iron containing, 1)
- Ppp1r3g (protein phosphatase 1, regulatory subunit 3G)
- Aifm3 (apoptosis-inducing factor, mitochondrion-associated 3)
- Plcd4 (phospholipase C, delta 4)
- Oaf (out at first homolog)
- Cpe (carboxypeptidase E)
- Rorb (RAR-related orphan receptor beta)
- Ephx2 (epoxide hydrolase 2, cytoplasmic)
- Bcan (brevican)
